Organism: Homo sapiens
Source: Harmonizome dataset DepMap CRISPR Gene Dependency
Set type: cell line
Association: gene-cell line associations by sensitivity of cell line to gene knockdown
Measurement: relative cell proliferation

Genes (695):
RIPPLY1, FKBP1B, CMKLR1, UBASH3B, CRISPLD1, USP53, CRYGA, SAGE1, SENP8, OLIG1, AP3S2, HOXA7, ERLEC1, GPR32, METRNL, SLC5A6, DST, CTAG2, SRPX, GFRA1, ISLR, HCFC2, ANKRD24, APOOL, GDF10,
DLGAP3, RNF214, HVCN1, HPS5, EXO1, LEMD1, ASIC4, SGSM3, XAF1, TYSND1, AK7, FAM114A1, PTGR2, ADGRD1, NENF, SSTR3, RXRG, BTN1A1, MON1B, MKNK1, CYREN, IGSF9B, NR4A3, BFSP1, TVP23A,
FBLN2, OR10G4, PTX4, FSHB, CASP7, MATN3, ZMYND19, ZNF665, SLC18A2, GPR39, ADAMTS8, TLX1, EDN1, C5orf24, LRRC43, KIF13B, GLRB, UGT1A1, ANKRD61, DISP1, P2RX7, LECT2, MAS1, ZNF155, CALML4,
NDST4, ISOC1, SMIM1, CXCL17, C1orf116, LRP1, KLHL26, STRN4, PI15, SLC67A1, ATP1A4, PRAF2, TXNDC8, CAMKK1, SCRIB, TAFA2, DNAH10, DNAJC18, PHEX, PPP2R1B, ACSBG2, ATG4A, MAP3K5, CHRNA10, SCLY,
GNRH2, TEKT1, ZNF747, NAPSA, NTPCR, MAN2A2, TPRG1L, EFHD1, VMO1, EDN2, TAS2R4, IL11, TFAP2C, CA5B, AK3, WFDC1, CHRND, PSMB10, GAMT, TAF7L, SLC9D1, IL31, NOMO1, PDE6A, LMAN1L,
DIPK1C, ZMAT3, TMEM9B, COL25A1, SLC25A35, SDCBP2, PRXL2A, ST8SIA1, KRTAP22-1, OR51I1, USP28, CARD16, GPR87, R3HCC1L, UBFD1, HCAR1, ADGRE5, ENTREP2, ARSA, PIERCE1, KRTAP20-2, SRPX2, CIBAR2, PLP1, ITPKC,
MUC21, CTNND2, PGBD2, SPSB2, ITM2C, ARMC3, KRTAP23-1, TOR1AIP1, SCP2D1, DRD3, ADCK2, CHRM2, BMP1, PTH2R, OR8H3, AMPH, SLC35B3, AREL1, TMEM255B, PRR12, PGF, FBXO41, OR5B3, UBE2Q2, TJP3,
RBFOX3, RGS3, PCDHGB3, SPMIP3, ADRB1, GHRL, LRRC30, C5orf47, NAA16, PNPLA3, OPN3, GPR180, OXGR1, SDF4, FES, PRDM7, TMPRSS11D, PFKP, S100P, FXYD3, ZFYVE19, CIMIP2C, BTG2, CATSPERE, OR2M5,
MRAP, OR4D1, HEYL, ALOX12, SCGB3A2, DOK7, MYO7B, CLCN2, SUOX, DRC8, UTF1, SH3YL1, HS6ST3, SLC26A8, IL9R, PLEKHN1, TMEM47, GRIK5, IL40, OR52W1, BET1L, SCAMP2, RANGRF, CYB561, SLAIN1,
DUSP23, SOCS6, MMP11, TMEFF2, TMEM198, RBM46, TPP2, SACK1D, GGT5, CLDN19, KRTAP5-5, ZNF823, LAPTM4B, STK3, LTBP2, BCL2L11, CSPG4, TSPAN2, GXYLT2, GRIA4, PTK2B, GRIK4, ELOVL2, ARHGAP5, TTN,
KCNH6, MTAP, MAGEB1, LRRFIP2, NFE2L2, RFPL1, LZTS2, CDKL4, GPR84, PRNP, MLNR, KRTAP19-2, CERS5, ECEL1, SESN1, GRHL2, NWD2, TM9SF2, SRGAP3, ABCD4, OR5P2, NOS2, CNGA4, CPLANE1, VWA8,
YIPF2, IGFBP2, SLC15A3, KLHL3, SLC22A2, ADGRL3, RGS9, GOLGA4, CASD1, RARRES1, ZFP57, FNDC11, TMEM43, DOP1B, ADCK5, NEU2, COXFA4L2, ZNF28, HLA-A, ATP13A3, ADH4, NXNL2, DRC1, MYADM, FAM47A,
DCHS1, DNM1, PDILT, DDR2, RAG1, OR7E24, MYO1G, UBN2, SLC17A3, OR8B8, TGIF1, PPFIA3, EDEM2, SEZ6, NQO2, BGN, HOMER2, NCAM2, EIF4E1B, NHERF4, PGGHG, DEFB114, HNRNPUL2, SYT3, SIVA1,
ADAMTS3, GYS2, DKK3, OR1I1, PTCHD1, C8orf33, MT1F, GATAD2B, OR2G6, ZNF704, KLK11, DPP7, ATP6V0E2, PLD4, CRYGB, KLHDC1, EPM2AIP1, DPH7, MYOZ3, TMCC3, GALNT4, RELCH, CALHM6, ZFYVE21, CDCP1,
APOO, LTF, OR4K2, CARD6, SLC38A12, TBX20, ERICH4, ADAMTSL5, PCDHB16, SIGLEC8, CRELD2, ARMH1, LONRF1, ADD3, MAP3K3, XKR4, POLQ, RHO, ZCCHC10, SLC35F3, SHROOM4, OPCML, SLC25A48, PARP6, OR6A2,
TAFA3, TSSK3, SIGLEC10, SLIT2, SLC7A14, SHROOM1, PSG5, AKAP13, CCNI2, HFM1, SVIP, CCR10, HSPA2, PRR5L, SYNC, PCCA, IQCF2, CNOT6L, TMEM200C, TSACC, ZNF814, ANXA11, SFRP4, KRTAP29-1, TARS3,
TPM1, HOXA6, GABRA5, IL13, NEDD9, FABP7, GAS2L2, SEPTIN12, PLB1, DDRGK1, TNK1, CHGA, KRTAP6-1, GNG13, PLD1, GSTM1, MORN5, KLHL1, ATP13A4, PCDHB7, MATCAP1, ZNF225, FGF13, ARSF, GPX2,
RASD1, PNLIPRP1, PSG9, DPP3, GPR137C, CASP14, RNF157, HSD17B3, KRTAP5-10, HPCA, PTPDC1, PDE11A, ZNF136, BNC1, GYPE, ZNF182, CHKB, MPV17L, AKAP8, LRRTM2, SMKR1, CXCR2, THTPA, TMEM273, TUBB2B,
SNAP29, PRUNE2, LY6G6C, DTNA, SIGLEC7, ANOS1, IMPA1, KRT24, CASS4, PSG2, DNMT3B, G6PC2, MOV10L1, NOX3, HLA-F, CD3D, TDRD7, SYDE1, TRIM32, RAB33B, BOK, GRID1, ATF7IP2, RAB4B, MAPK8IP3,
CCDC40, OTOR, DSP, CXorf58, PSMA8, H2AZ2, SLC47A1, ST18, RYR3, P2RY10, UNC79, DCAF12L2, MAP3K8, SMIM20, DMRT1, CYP2U1, FAM3D, CNIH4, CLMN, NHERF1, FILIP1L, BTBD10, RNF212, TSLIG3C, FANCD2OS,
TNFRSF4, PIK3C2B, SCNN1B, UBE2O, COQ10A, OR5B17, THAP4, SULT6B1, GOLGA6B, PCDHGA11, CR1L, EN2, MBD4, HNRNPH2, KMO, RXRA, AVPR1A, ATP5MK, OR6C65, DPYD, OR5H15, HBM, TRIOBP, CCRL2, GABRD,
GJD2, MXD4, KLF4, OR10H5, HOXA13, C1RL, AP1M2, SAXO6, ZP1, LGI2, ARIH2, TRDMT1, IFT70A, PHLDB1, GLIS3, TGM7, OR8K1, CIMAP1C, GPHA2, DAAM2, AMPD1, PRMT8, CDC14A, PCDHGC5, KCNA3,
TTC39B, CNMD, GHDC, HP1BP3, PZP, CD160, LST1, NPTN, KRT39, IFT70B, KRT75, OR1M1, RALB, BACE1, APOC2, CD300LB, TYMP, CLINT1, KIAA0513, SDK2, B3GALT4, ZNF610, PAEP, SLC25A31, MTURN,
CPNE3, HOMEZ, FIS1, LENG9, CLRN1, GIGYF1, DBNDD1, LOXHD1, PTTG2, MAN1B1, JAML, POU6F1, ZNF627, EHHADH, DENND1C, C1orf54, CHODL, TMEM185B, CELF6, OR5P3, FADS1, PLSCR5, MZF1, APRT, TNP2,
ABHD13, GOLGB1, ZNF564, FAM110A, C16orf96, GLTPD2, ZNF425, KDM5B, FAM53C, OR4K1, NT5C, PRMT2, TMC3, IL22RA1, CCDC12, ADD1, KRTAP9-9, SOX3, CATSPER3, DHDH, MUC6, LCNL1, RAB17, HPGDS, ZNF195,
KCNQ4, RASL10B, TMEM176A, HTR1E, IL1RAPL1, H4C1, CTHRC1, FGFBP2, SYCE2, DGKD, VOPP1, HOXA5, AGTR1, GSX2, C20orf141, GABRR2, MSR1, MCF2L, ADPRS, TIMD4, NBEAL1, RTL6, OR9Q1, FN3K, PCSK1,
CTSE, PRSS38, CRNN, TBCEL, SLCO4C1, JMY, KCNC1, PCED1B, SERPINA7, OR56A3, LRRC8E, FUT2, TMED3, TMEM260, HOMER1, SUN2, ATP2C2, ZNF629, GAST, SLC22A1, PAQR3, TFDP3, OAS2, ZDHHC3, TRIM29,
PLXNA3, RNF166, BLID, CRX, KRABD2, SRD5A1, CD38, ACAP3, ME1, DUSP22, TMEM207, GPR15LG, MYLK4, ADGRG6, LETMD1, GPR68, RGS2, MSH2, F2RL3, THBD

Set: RMUGS
cell line derived from ovary (Cancer Cell Line Encyclopedia)
Link: https://depmap.org/portal/cell_line/ACH-000701
